Organism: Dictyostelium discoideum
Source: Gene Ontology annotations
Aspect: biological process
Evidence codes: IEA electronic annotation

Genes annotated directly (1):
- u2af1 (CCHC-type zinc finger-containing protein): involved in, IEA

GO term: post-embryonic development
The process whose specific outcome is the progression of the organism over time, from the completion of embryonic development to the mature structure. See embryonic development.
Identifier: GO:0009791
Parent terms: is a multicellular organismal process; part of multicellular organism development
